GO term: glutamine-tRNA ligase activity
Species: Saccharomyces cerevisiae S288C
Database: Gene Ontology annotations
Description: Catalysis of the reaction: ATP + L-glutamine + tRNA(Gln) = AMP + diphosphate + L-glutaminyl-tRNA(Gln).
Identifier: GO:0004819
Synonyms: glutaminyl-tRNA synthetase activity
Parent terms: is a aminoacyl-tRNA ligase activity
Aspect: molecular function
Evidence codes: IBA biological aspect of ancestor; IDA direct assay; IEA electronic annotation; ISS sequence or structural similarity

Genes annotated directly (1):
- GLN4 (glutamine--tRNA ligase): enables, IDA PMID:2991203; IEA; ISS; IBA
